Organism: Homo sapiens
Source: miEAA, GO Annotations indirect mature

microRNAs (1):
- hsa-miR-335-5p

microRNA set: negative regulation of ventricular cardiac muscle cell action potential (GO:1903946)
